GO term: adenyl ribonucleotide binding
Species: Rattus norvegicus
Database: Gene Ontology annotations
Description: Binding to an adenyl ribonucleotide, any compound consisting of adenosine esterified with (ortho)phosphate or an oligophosphate at any hydroxyl group on the ribose moiety.
Identifier: GO:0032559
Parent terms: is a adenyl nucleotide binding; is a purine ribonucleotide binding
Child terms with annotated genes: ATP binding (1297); AMP binding (20); cAMP binding (22); ADP binding (46); 3'-phosphoadenosine 5'-phosphosulfate binding (5); 2',3'-cyclic GMP-AMP binding (2)
Aspect: molecular function
Further genes annotated only to more specific terms: 1341
Evidence codes: IEA electronic annotation

Genes annotated directly (1):
- Atp5f1a (ATP synthase F1 subunit alpha): enables, IEA
